Glyoxylate and dicarboxylate metabolism
Homo sapiens, miEAA, KEGG mature

microRNAs (385):
hsa-miR-921 hsa-miR-1270 hsa-miR-548az-3p hsa-miR-4683 hsa-miR-483-3p hsa-miR-1257 hsa-miR-548f-3p hsa-miR-92a-3p hsa-miR-4323 hsa-miR-548c-3p hsa-miR-4481 hsa-miR-1234-3p hsa-miR-5189-5p hsa-miR-7160-5p hsa-miR-625-5p hsa-miR-4662b hsa-miR-183-5p hsa-miR-761 hsa-miR-3619-5p hsa-miR-765 hsa-miR-6738-5p hsa-miR-7155-3p hsa-miR-4735-5p hsa-miR-4324 hsa-miR-204-3p
hsa-miR-873-5p hsa-miR-5192 hsa-miR-1184 hsa-miR-8085 hsa-miR-4790-3p hsa-miR-3926 hsa-miR-150-5p hsa-miR-224-3p hsa-miR-770-5p hsa-miR-6165 hsa-miR-3187-5p hsa-miR-3185 hsa-miR-2861 hsa-miR-34b-3p hsa-miR-4428 hsa-miR-6515-5p hsa-miR-3190-5p hsa-miR-200a-5p hsa-miR-6732-5p hsa-miR-1251-3p hsa-miR-6749-3p hsa-miR-548an hsa-miR-1273h-5p hsa-miR-6827-3p hsa-miR-8063
hsa-miR-149-5p hsa-miR-4745-5p hsa-miR-1298-3p hsa-miR-6862-5p hsa-miR-216b-5p hsa-miR-1200 hsa-miR-549a-3p hsa-miR-1271-3p hsa-miR-1-3p hsa-miR-548ar-3p hsa-miR-371a-5p hsa-miR-508-3p hsa-miR-4253 hsa-miR-548s hsa-miR-5194 hsa-miR-134-3p hsa-miR-125b-5p hsa-miR-3910 hsa-miR-6086 hsa-miR-4537 hsa-miR-5006-3p hsa-miR-4647 hsa-miR-579-3p hsa-miR-4488 hsa-miR-3198
hsa-miR-509-5p hsa-miR-6791-3p hsa-miR-6788-5p hsa-miR-550a-3-5p hsa-miR-3136-3p hsa-miR-6731-5p hsa-miR-4297 hsa-miR-6721-5p hsa-miR-15b-5p hsa-miR-4738-3p hsa-miR-1976 hsa-miR-30b-3p hsa-miR-5685 hsa-miR-186-3p hsa-miR-296-3p hsa-miR-4446-5p hsa-miR-214-3p hsa-miR-651-3p hsa-let-7a-5p hsa-miR-20b-3p hsa-miR-6780b-5p hsa-miR-486-3p hsa-miR-219a-5p hsa-miR-4309 hsa-miR-423-3p
hsa-let-7b-5p hsa-miR-6780a-5p hsa-miR-372-5p hsa-miR-30c-2-3p hsa-miR-6771-5p hsa-miR-383-5p hsa-miR-130b-5p hsa-miR-4314 hsa-miR-4684-5p hsa-miR-6878-5p hsa-miR-4722-3p hsa-miR-6746-5p hsa-miR-6790-5p hsa-miR-3929 hsa-miR-3184-5p hsa-miR-4662a-3p hsa-miR-653-3p hsa-miR-8082 hsa-miR-4282 hsa-miR-4768-3p hsa-miR-320b hsa-let-7a-3p hsa-miR-665 hsa-let-7e-5p hsa-miR-335-3p
hsa-miR-6785-5p hsa-miR-7106-5p hsa-miR-144-3p hsa-miR-6840-3p hsa-miR-6869-5p hsa-miR-302f hsa-miR-582-5p hsa-miR-550b-3p hsa-miR-636 hsa-miR-3177-5p hsa-miR-4265 hsa-miR-4712-5p hsa-miR-522-3p hsa-miR-4443 hsa-miR-509-3-5p hsa-miR-1827 hsa-miR-4695-5p hsa-miR-28-5p hsa-miR-4271 hsa-miR-425-3p hsa-miR-550b-2-5p hsa-miR-4433a-5p hsa-miR-5190 hsa-miR-93-5p hsa-miR-6766-3p
hsa-let-7f-5p hsa-miR-5196-5p hsa-miR-6516-5p hsa-miR-298 hsa-miR-433-3p hsa-miR-4445-5p hsa-miR-4722-5p hsa-miR-365b-3p hsa-miR-550a-5p hsa-miR-34c-5p hsa-miR-627-5p hsa-miR-4725-3p hsa-miR-766-5p hsa-miR-6849-3p hsa-let-7c-3p hsa-miR-122-5p hsa-miR-6860 hsa-miR-5187-5p hsa-miR-1180-3p hsa-miR-4326 hsa-miR-4649-3p hsa-miR-7851-3p hsa-miR-335-5p hsa-miR-222-3p hsa-miR-6893-5p
hsa-miR-6747-3p hsa-miR-29a-3p hsa-miR-149-3p hsa-miR-129-5p hsa-miR-4311 hsa-miR-612 hsa-miR-3689c hsa-miR-4296 hsa-miR-4478 hsa-miR-99a-5p hsa-miR-4433a-3p hsa-miR-6846-5p hsa-miR-4503 hsa-miR-571 hsa-miR-455-5p hsa-miR-3174 hsa-miR-124-3p hsa-miR-4433b-3p hsa-miR-5571-5p hsa-miR-3714 hsa-miR-181b-2-3p hsa-miR-4755-5p hsa-miR-6799-5p hsa-miR-4658 hsa-miR-4785
hsa-miR-191-5p hsa-miR-5047 hsa-miR-4753-3p hsa-miR-3945 hsa-miR-6734-5p hsa-miR-7114-5p hsa-miR-377-5p hsa-miR-6805-5p hsa-miR-25-3p hsa-miR-374a-5p hsa-miR-23b-3p hsa-miR-7154-3p hsa-miR-6836-3p hsa-miR-7152-5p hsa-miR-5186 hsa-miR-193b-3p hsa-miR-4692 hsa-miR-4278 hsa-miR-219b-3p hsa-miR-744-3p hsa-miR-7977 hsa-miR-615-3p hsa-miR-125a-3p hsa-miR-1910-3p hsa-miR-365a-3p
hsa-miR-1260b hsa-miR-4697-5p hsa-miR-498-5p hsa-miR-421 hsa-miR-4646-5p hsa-miR-3659 hsa-miR-6735-3p hsa-miR-3192-5p hsa-miR-34a-5p hsa-miR-4433b-5p hsa-miR-423-5p hsa-miR-3606-5p hsa-miR-6728-5p hsa-miR-3166 hsa-miR-4322 hsa-miR-4690-3p hsa-miR-544b hsa-miR-203a-5p hsa-miR-504-3p hsa-miR-373-5p hsa-miR-2467-3p hsa-miR-4747-5p hsa-miR-3613-3p hsa-miR-6514-5p hsa-miR-1301-3p
hsa-miR-218-5p hsa-miR-620 hsa-miR-340-3p hsa-miR-650 hsa-miR-4654 hsa-miR-5581-5p hsa-miR-4653-3p hsa-miR-196a-5p hsa-miR-937-3p hsa-miR-4726-3p hsa-miR-6779-5p hsa-miR-1914-3p hsa-miR-6807-5p hsa-miR-568 hsa-miR-5696 hsa-miR-8081 hsa-miR-4496 hsa-miR-6883-5p hsa-miR-6499-3p hsa-miR-186-5p hsa-miR-7107-5p hsa-miR-122-3p hsa-miR-1914-5p hsa-miR-4533 hsa-miR-208b-5p
hsa-miR-371b-5p hsa-miR-6727-3p hsa-miR-484 hsa-miR-6892-3p hsa-miR-4426 hsa-miR-7161-3p hsa-miR-4257 hsa-miR-208a-5p hsa-miR-4477a hsa-miR-4786-5p hsa-miR-4279 hsa-miR-655-5p hsa-miR-1304-5p hsa-miR-1237-5p hsa-miR-320a-3p hsa-miR-378a-3p hsa-miR-4477b hsa-miR-4302 hsa-miR-4708-5p hsa-miR-2276-5p hsa-miR-532-5p hsa-miR-4418 hsa-miR-4770 hsa-miR-548e-3p hsa-miR-3612
hsa-miR-92b-3p hsa-miR-155-5p hsa-miR-6088 hsa-miR-6500-3p hsa-miR-185-5p hsa-miR-940 hsa-miR-16-5p hsa-miR-4514 hsa-miR-6894-5p hsa-miR-7154-5p hsa-miR-616-5p hsa-miR-24-3p hsa-miR-4715-3p hsa-miR-5582-5p hsa-miR-4420 hsa-miR-4511 hsa-miR-1292-3p hsa-miR-4728-5p hsa-miR-556-5p hsa-miR-4778-5p hsa-miR-4290 hsa-miR-205-5p hsa-miR-30b-5p hsa-miR-642a-5p hsa-miR-1285-3p
hsa-miR-937-5p hsa-miR-660-3p hsa-miR-6808-5p hsa-miR-4772-5p hsa-miR-3064-3p hsa-miR-548g-3p hsa-miR-9-5p hsa-miR-3614-5p hsa-miR-506-3p hsa-miR-4763-5p hsa-miR-4534 hsa-miR-6794-5p hsa-miR-574-5p hsa-miR-4641 hsa-miR-664b-3p hsa-miR-6829-3p hsa-miR-4764-5p hsa-miR-8055 hsa-miR-877-5p hsa-miR-193a-3p hsa-miR-6792-5p hsa-miR-30a-5p hsa-miR-181b-5p hsa-miR-181b-3p hsa-miR-433-5p
hsa-miR-486-5p hsa-miR-3689a-3p hsa-miR-924 hsa-miR-1322 hsa-miR-495-5p hsa-miR-21-5p hsa-miR-4660 hsa-miR-6771-3p hsa-miR-3657 hsa-miR-449b-5p hsa-miR-6858-3p hsa-miR-877-3p hsa-miR-4769-5p hsa-miR-324-5p hsa-miR-3689b-3p hsa-miR-337-5p hsa-miR-449a hsa-miR-4782-3p hsa-miR-30c-1-3p hsa-miR-27b-3p hsa-miR-6511a-5p hsa-miR-200b-5p hsa-miR-4776-3p hsa-miR-101-3p hsa-miR-15b-3p
hsa-miR-4716-3p hsa-miR-6884-5p hsa-miR-455-3p hsa-miR-548a-3p hsa-miR-485-5p hsa-miR-143-3p hsa-miR-6890-3p hsa-miR-26b-5p hsa-miR-6848-5p hsa-miR-490-3p
